Pithecopus nordestinus: curated Gene Ontology annotations
Source: UniProt-GOA
Evidence codes: EXP inferred from experiment

extracellular region (cellular component, GO:0005576)
- C0HKQ0 (Phylloseptin-N3): located in, EXP PMID:24113627
- C0HKP8 (Dermaseptin-4): located in, EXP PMID:24113627
- C0HKP9 (Phylloseptin-N4): located in, EXP PMID:24113627
- P0DTT7 (Phylloseptin-N2): located in, EXP PMID:23774944
- P0DTD4 (Dermaseptin-N1): located in, EXP PMID:23774944
- J7H8J4 (Dermaseptin-1): located in, EXP PMID:24113627
- P0DTT8 (Phylloseptin-N1): located in, EXP PMID:23774944
- P0DTT9 (Medusin-N1): located in, EXP PMID:23774944
